Gene list: Keratosis
Species: Homo sapiens
Database: Harmonizome dataset DISEASES Curated Gene-Disease Association Evidence Scores 2025
Set type: disease
Association: gene-disease associations by integrating evidence from manual literature curation
Measurement: association by literature curation

Genes (44):
ATP2A2 KRT83 TRPV3 MBTPS2 PERP TUFT1 CAST TRPM4 RHBDF2 SNAP29 RSPO1 GJB3 VPS33B SASH1 DSG1 POMP GJA1 SMARCAD1 GJB4 GJB2 JUP AAGAB KRT6A KRT6C KRT6B
DSP KDSR CTSC SERPINB7 GJB6 WNT10A TAT AQP5 SLURP1 KRT1 KRT5 KANK2 KRT9 KRT14 KRT17 KRT16 LGALS7 ACTG1 ACTB
